Gene list: npp-4
Organism: Caenorhabditis elegans
Source: WormEnrichr library PPI Hubs BioGRID 2018
Set type: interaction partners of the named gene

Genes (13):
- atn-1 (Alpha-actinin, sarcomeric)
- cif-1 (COP9/Signalosome and eIF3 complex-shared subunit 1)
- copa-1 (Coatomer subunit alpha)
- csn-5 (COP9 signalosome complex subunit 5)
- dnc-1 (Dynactin subunit 1;Dynein associated protein domain-containing protein)
- eftu-2 (Tr-type G domain-containing protein)
- hgrs-1 (Hepatocyte growth factor-regulated tyrosine kinase substrate)
- imb-2 (Importin N-terminal domain-containing protein)
- imb-3 (Importin N-terminal domain-containing protein)
- lev-11 (Levamisole resistant protein 11;Tropomyosin;Tropomyosin isoforms a/b/d/f;Tropomyosin isoforms c/e)
- lin-41 (Protein lin-41)
- npp-4 (Nucleoporin p58/p45)
- npp-9 (Nuclear Pore complex Protein)
